Organism: Mus musculus
Source: miEAA, GO Annotations indirect mature

microRNAs (13):
mmu-miR-677-5p, mmu-miR-26a-5p, mmu-miR-9-5p, mmu-miR-149-5p, mmu-miR-669c-5p, mmu-miR-181a-5p, mmu-miR-541-5p, mmu-miR-17-5p, mmu-miR-335-3p, mmu-miR-223-3p, mmu-miR-340-5p, mmu-miR-494-3p, mmu-miR-425-5p

microRNA set: negative regulation of calcium ion transmembrane transport via high voltage-gated calcium channel (GO:1904878)
